Transcription factor: PAX2 (paired box 2)
Species: Homo sapiens
Database: ChEA3 tissue library, prostate
Content: genes co-expressed with the factor in samples of this tissue

Co-expressed genes (300):
KLHL14, RP11-459D22.1, CLDN2, PATE1, CRISP1, POU3F3, ASTL, PAX8, SEMG2, PATE3, SEMG1, PALM3, CYP4F8, NDFIP1P1, PNMT, PIK3C2G, CTB-127M13.1, RPL7L1P3, EMX2, AQP2, C3orf36, PATE2, MFSD2A, ACSL6, RP3-342P20.2,
MUC6, HOXB8, KCNC3, SLC26A3, SLC13A2, TBX2, KCNJ16, RPL17P46, RP1-300I2.2, SLCO2A1, PATE4, TMEM114, MCF2, SIM1, RP13-644M16.5, PKD1L2, COX6CP18, EDDM3A, RHOBTB2, TMEM132C, ANO1, AC092066.6, WWC3, PDK4, COX5BP2,
TRPM3, CEACAM21, CYSLTR2, ENPP3, CLEC4GP1, MTND2P23, AQP7P5, RHEX, ATP13A4, STAC2, KCNQ1, DAAM2, TMEM101, AMOT, KIAA1549, PIP, ZFHX4, CLU, FAM107B, SNAP25, GATA3, NIPA2P2, GLIS3, SLC2A9, APOBR,
PSMA6P2, DEFB115, DUX4L50, CD81, PRLR, HOXB3, NDRG4, RP11-16P20.2, ARHGEF37, DEFB136, ZNF846, GSTM1, ARHGEF40, SPINK2, RASL10B, RAB11FIP2, KCNJ5-AS1, SNCG, DEFB124, FAM167A, TGFBR3, RP11-578F21.6, WNT9B, HAS1, TSKS,
LGALS12, SLC5A7, RP11-351O2.2, CES5A, PSD, SEL1L2, HAND1, RHOXF1, SLC28A3, CTD-2026G22.1, CTD-2587H24.4, CIDEA, XPNPEP2, CDO1, BIRC7, FABP4, SLC39A12, PPP1R14A, PLAAT5, AC018880.2, KCNIP1, ARC, KRT83, BCO1, IL13,
AC002985.3, EGFL6, SPINK4, CHURC1-FNTB, UNC93B8, RP5-874C20.8, ARMCX4, RP3-369A17.6, CTD-2528L19.4, SLN, SCARA3, BTBD16, NT5C3AP1, SHD, FXYD6-FXYD2, ANKS1A, CASR, ANGPTL5, TBX20, COX7A1, MAGI1, RBFOX3, VIP, IL18R1, MROH2A,
HYI, GRIP1, CES1P1, ZIM2, OR1N1, NRXN3, ADGRD2, AVPR1B, S100A6, INMT-MINDY4, SNX31, RP11-84C10.1, AOC4P, OR7E83P, NRCAM, REM1, AURKC, IGLVI-68, A4GALT, RIT2, TNNT3, GNAO1, GLT1D1, TNNI2, RP11-244E17.1,
WDR49, AGGF1P8, SYN1, BNIP3P20, TH, HCST, RPL18AP14, VWA5B2, LIPG, MAMSTR, GAL3ST1, RP11-378N18.1, KSR1, RP11-571E6.4, GFRA3, ART5, NR1H4, RP11-758H6.1, UNC5B, COL23A1, CPNE6, POR, PTGS1, DYNC1I1, ARPC4-TTLL3,
HOXB4, RP11-79J24.1, VASP, FAM110C, ZFYVE21, PIWIL4, TSPAN18, ADAMTS5, CROCC2, IGLV8-61, RP11-480G7.3, KIT, NYAP1, ADGRB3, TULP2, GNA14, EVPLL, HOXB6, PKD2L1, RP11-203L2.3, MTCYBP23, ERBB4, HOXD3, RARRES2, PPP1R12C,
CPAMD8, CH17-224D4.2, CRB2, HLA-T, ALDH1L1, IFFO1, MTHFD2P2, TOR1AIP1, SLC6A12, CTD-2335O3.2, CCDC178, ADTRP, ASB16, PPP1R36, MYO18B, POLR2KP2, BASP1P1, HSPA12B, PRDM16, NPAS1, CDK18, TSNAXIP1, RP11-341G2.3, KCP, RBP1,
LGI4, AC130360.7, SLC16A12, GPR78, CSNK1A1P1, ADCY8, COL4A6, ARHGEF25, CCDC9, CACNB1, RASGEF1C, CISH, PSME1, GAP43, ZNF833P, OR11H5P, RSPO2, OR7E85P, P2RX6, RP11-481A20.8, TDRD3, MYL6, SERPINF2, SKAP1, IVNS1ABP,
FHL1, PXYLP1, RP11-927P21.6, CRTAC1, RGL3, MXRA5, IL34, WSCD2, CCDC69, PPFIBP2, CTC-260E6.2, ZDHHC1, TMEM74B, SEZ6L, RP1-302D9.5, WASHC3, LCA5, CH507-42P11.8, ACE, LPL, TNNT2, DMD, COLEC10, PKIG, SH3BP5
